gastroesophageal reflux disease
Homo sapiens, Alliance of Genome Resources disease annotations

Retrograde flow of gastric juice (GASTRIC ACID) and/or duodenal contents (BILE ACIDS; PANCREATIC JUICE) into the distal ESOPHAGUS, commonly due to incompetence of the LOWER ESOPHAGEAL SPHINCTER.

Identifier: DOID:8534
Synonyms: acid reflux; Esophageal Reflux; gastresophageal reflux; Gastric Acid Reflux; Gastric Acid Reflux Disease; Gastro Esophageal Reflux
Parent terms: is a dyskinesia of esophagus
Child terms with annotated genes: cerebellar ataxia, neuropathy, and vestibular areflexia syndrome (1)
Evidence codes: IEA electronic annotation; IEP expression pattern; IMP mutant phenotype

Associated genes (5):
- TP63 (tumor protein p63): implicated via orthology, IEA based on Trp63 (Mmu)
- PTGER2 (prostaglandin E receptor 2): marker via orthology, IEA based on Ptger2 (Rno)
- PLA2G2A (phospholipase A2 group IIA): implicated, IMP PMID:19672667
- TLR2 (toll like receptor 2): marker, IEP PMID:21426732
- CCL26 (C-C motif chemokine ligand 26): marker, IEP PMID:17900656

Further genes annotated to more specific terms (1):
RFC1
